Organism: Mus musculus
Source: miEAA, GO Annotations indirect mature

microRNAs (4):
mmu-miR-692 mmu-miR-3966 mmu-miR-149-5p mmu-miR-22-3p

microRNA set: MAPK export from nucleus (GO:0045204)
